neuropeptide activity
Macaca mulatta, Gene Ontology annotations

The receptor ligand activity of any polypeptide expressed in, and secreted from a neuron.

Identifier: GO:0160041
Parent terms: is a receptor ligand activity
Child terms with annotated genes: neuropeptide hormone activity (26)
Aspect: molecular function
Evidence codes: IEA electronic annotation

Genes annotated directly (2):
- NPS (neuropeptide S): enables, IEA
- NPVF (neuropeptide VF precursor): enables, IEA

Further genes annotated to more specific terms (26):
A0A5F7ZV16, A0A5F7ZY49, ADCYAP1, AGRP, ASIP, AVP, CARTPT, CCK, GAL, GHRH, GRP, HCRT, NMB, NPFF, NPPA, NPY, NTS, OXT, PPY, PRLH, PYY, QRFP, SPX, UCN2, VGF,
VIP
